Organism: Homo sapiens
Source: Enrichr library Rummagene transcription factors
Set type: gene sets mined from supplementary tables of open-access papers
Resource: https://rummagene.com/

Genes (53):
ABCA2, ADAM17, ADH4, APC, ATP2A1, BCL2L13, CDO1, CELSR1, COX8A, CSF2RA, CXXC1, ERCC1, FASLG, GBP1, GBP2, GBP3, GPER1, IDH1, IGFBP3, ITIH5, LAP3, LDHA, LFNG, LGALS3BP, LIF,
MMP10, MMP11, NF1, NF2, NNMT, NOP56, PAM, PFKP, POLE, PSMD14, PTTG1, PTTG2, PTTG3P, RUNX1, S100A10, S100A4, SLC25A4, SLC2A1, SLC2A4, SORD, SPRR3, SQSTM1, STXBP1, TEKT2, THY1,
TSPAN5, TXNIP, XBP1

Gene list: PMC8724844-bt-30-1-98-supple2.xlsx-Hallmark pathways-NR4A2 NR4A2
Study: PMC8724844
